Organism: Drosophila melanogaster
Source: Alliance of Genome Resources disease annotations
Evidence codes: IEA electronic annotation

Associated genes (1):
- para (paralytic): implicated via orthology, IEA based on SCN4A (Hsa)

Disease: congenital myopathy 22A
A congenital myopathy that is characterized by onset of muscle weakness in utero or soon after birth and that has material basis in homozygous or compound heterozygous mutation in the SCN4A gene on chromosome 17q23. Biallelic mutation in the SCN4A gene also causes severe fetal congenital myopathy 22B.
Identifier: DOID:0081354
Synonyms: classic congenital myopathy 22A; CMYO22A; CMYP22A
Parent terms: is a autosomal recessive disease; is a congenital myopathy
